# HB33 (AT1G75240) (part 2 of 5)

Organism: Arabidopsis thaliana
Source: AGRIS AtRegNet

DAP-seq targets, PMID 27203113, continued:
GRP18, HOL1, SCL13, LARP1c, AT2G45750, D-CDES, ABCB15, emb1211, AT5G52495, AT1G52315, REN1, GH9A4, EMB2730, AT2G12460, BGAL4, AT1G32172, STY8, MYB69, AT1G19500, AT1G27700, AT3G50120, AT3G31068, AT5G35111, AT5G34840, AT5G64850,
AT1G66300, AT5G66816, NAC076, AT4G06595, AT5G46730, AT1G62230, COL9, AT2G34000, EBF1, GLIP2, AT1G35220, AT1G76270, OTP51, AT5G37310, AT1G62820, AT3G30843, CKX7, AT3G29037, AT5G36657, SDG38, AT1G62045, AT2G42420, AT5G42146, AT1G10410, CASP1,
AT5G01881, AT3G42837, AT3G29970, AT3G11860, NAPRT1, SESA4, SNZ, AT4G29276, USP, ABCI10, GulLO2, AT5G11240, AT1G20040, AT5G41140, AT5G05100, AT2G45040, CYP71B2, LRR XI-23, AT1G75000, AT2G15780, AT1G21925, XTH4, AT1G47271, FLA2, AT3G30852,
MKK9, AAPT2, AT1G54905, UBC17, AT3G59670, ATMDAR2, AT1G42700, YUC1, PPC4, AT2G01023, AT2G06830, SFP2, AT2G47440, LCR67, AT4G09870, STZ, AT5G60945, AT3G42930, AT2G28671, MIR832, AT3G30120, AT3G07450, AT1G29720, AT3G11950, AT2G07620,
AT1G64583, CRY3, AT5G66770, AT4G30470, BCB, AT1G34360, DRP3A, AT5G02420, AT2G34340, AT2G27670, CYP702A5, EMB3131, AT3G32052, AT2G05740, AHP4, AT1G29250, DDF1, AT4G09890, AT3G45230, PIP3, AT4G08599, AT2G22760, NAC012, AT5G39865, CYP76C1,
AT1G70780, QS, AT4G20350, AT3G42434, AT5G61990, HB52, AT2G45870, AT3G26605, AT5G05120, AT3G46710, SHV2, CIPK16, bZIP44, AT1G33180, AT3G30713, AT2G23755, AT5G43040, UBP8, CEL5, EDA31, GBF4, AT3G06200, AT1G70770, AT5G65660, CPFTSY,
AT3G62110, AT3G56280, AT5G05840, CAM4, ZFP4, AT3G22133, AT3G57540, AT3G22430, AT2G39782, AT3G42100, AT2G33620, PAP26, AT1G37180, HKT1, UBC8, AT1G63010, AT2G03350, ROPGEF13, AT3G04440, AT5G43745, EXT13, CAK4, AT1G63720, AT1G74940, DRIP2,
AT2G27180, NRT2.2, AT4G35837, AT1G27670, PUB29, DOT2, LTP6, RHA1A, iqd8, AT2G25025, NHL3, AT4G32760, AT1G50780, ROS4, AT4G36860, AT4G06613, AT4G17720, AT5G02890, AT5G44730, HDK, AT3G32389, AT3G30380, AGL36, AT1G77885, AT4G22265,
AT2G13420, WRKY36, TBL7, LAX2, NIP2, LTP4, AT5G38230, AT1G37120, XYL1, PAO4, AT1G76600, UPF3, AT5G23930, AT3G63210, AOC1, AT2G35290, AT2G12290, AT4G04270, AT3G53960, PLT2, AT3G50780, AT2G15850, CIPK22, CYP710A2, AT2G47320,
LTI78, ATA27, SHH1, AT5G67430, AT5G53440, AT2G42885, AT4G03923, AT1G62290, ACO2, AT3G13370, AT4G28840, GATL5, sks13, DME, AT3G28570, AT5G42840, AT1G06760, ATXR2, AT4G30662, AT3G06180, AT3G60320, AT1G21940, AT5G50000, CYCT1;1, AT2G43490,
BG1, NF-YA7, AT4G28360, AT3G13175, AT1G24140, AT1G65810, AT5G47920, AT4G19920, AT3G46370, RING, RLK1, AT5G34770, AT2G24700, HDG9, 5-FCL, CSLA11, NHX2, ABCB6, AT5G39730, QWRF6, AT1G77700, AT1G31660, AT2G16505, AT5G44770, AT1G26796,
sks11, AT1G54950, AT3G42450, APR3, AT5G01215, AT5G36080, AT4G07495, AT3G04200, AT1G14190, AT5G18970, AT1G27660, WPP3, MYA2, AT1G21920, AT1G28930, TCP1, AT4G04693, AT5G51055, AT5G28600, RALFL17, AT2G47150, UMAMIT35, HFR1, AT1G22180, AT1G47470,
AT4G02880, AT4G25870, AT5G65650, PIP5K9, AT1G79150, PPC1, PFI, AT2G03930, SIZ1, GIL1, NLP7, MPK6, AT3G06590, AT1G75460, ERF4, AT5G28056, AT4G21215, BLH6, AT5G26190, AT1G30020, AT5G23903, AT1G32470, SOL1, AT5G04860, AT3G05990,
UGT72E2, AT2G07720, MYB113, AT1G30845, AT4G39380, AT5G43100, EMB1135, AT2G07480, AT4G17590, AT2G42330, AT4G08132, AT5G10504, AT3G01890, AT5G38240, AT4G26340, AT4G01180, PFA-DSP3, AT2G25312, AT3G23940, DAR2, AT4G16220, AT2G18900, AT4G03590, AT1G30240, AT1G50870,
AT5G16120, MUM4, ATH9, AT3G32164, AT3G17340, AT2G06260, cpHsc70-2, AT4G37250, AT2G18680, AT5G20820, AT2G25670, AT1G74870, AT1G44960, IRX1, AT4G08530, AT3G27150, AT5G44300, AT5G13590, AT4G24950, AT3G03828, CML23, AT1G33790, AT5G36130, AT1G34520, AT4G15390,
AT1G13370, BPC6, AT5G29380, MIZ1, AT4G32342, AT4G05091, AT1G19110, AT3G18240, AT4G26540, RGL2, TBL25, AT2G01840, DER1, EXPA9, TAS3b, AT5G23870, AT1G01990, AT1G06148, AT1G71950, AT4G07795, AT4G16040, HIPP25, MYB56, AT4G37700, AT1G77682,
AT3G47530, HAT2, ACA6, AT3G52030, AT4G11100, AT3G13510, AT5G49640, AT1G19830, AT3G27870, AT5G41755, AAT, GSTU19, AT5G45650, KIN10, AT1G06330, MYB0, RCI2A, AT5G38000, AT3G19920, AT2G32550, AT5G52770, AT2G23171, AT4G26660, AT1G36680, AT5G47225,
TPS5, AT3G43826, AT5G48270, HSP81-2, ELP, AT1G67750, AT3G02650, AT4G20810, AT5G23110, AT3G07350, AT5G67455, AT4G15270, AT5G21940, RSH2, AT2G43850, APT3, AT5G61750, QRT2, AT1G18060, ADF2, AT1G34545, AT2G45730, AT5G60548, AT1G62660, AFO,
CR88, AT3G42460, GLP9, CSLC04, RPL34, NAC096, CID4, AT2G11840, HDG10, AT5G54148, ALDH2B4, HSFC1, AT1G30660, PR5K, RCF3, AT5G01210, AT2G11005, XGD1, AT3G61900, AT1G36922, AT4G12160, AT4G08970, AT1G08790, AT1G31370, AT5G49990,
AT3G03170, AT1G20890, AT3G17830, AT3G47580, AT4G12950, AGL104, NADK3, AT1G34200, AT2G11030, ABR1, MAP70-5, AT3G39935, FAD2, DOF6, AT3G04750, AT1G22610, AT4G07720, AT4G17700, AT3G53940, SAHH2, HCHIB, URH1, AT4G14290, AT5G25310, AT3G45530,
CA1, AT1G09040, UMAMIT13, AT1G18780, AT1G77770, AT3G54550, LBD20, AT4G34540, AT2G03972, AT4G01455, AT3G59068, AT3G30250, NAC038, AT3G42650, AT3G45910, AT5G48860, AT3G45080, AT3G23245, AT4G25210, TCP15, AT4G12200, AGL92, NIA1, AT4G13285, AT5G25320,
BGAL7, AT1G70970, AT4G14695, AT1G70040, AT2G05770, IAA18, TET8, JAL34, BBD1, HB16, CNGC7, AT4G00985, LSH7, AT5G65320, AT3G30705, AT5G41390, AT3G10439, KT1, AT2G22122, AT2G40435, AT3G11880, AT2G28085, WRR4, CKX3, IMS2,
AT1G05660, AT1G57600, AT1G12660, WRI1, AT3G03670, AT1G34470, NIG1, TCP2, WOX14, AT5G32610, AT5G66580, BTI2, AT3G27025, AT5G51310, AT3G02460, AT1G65985, AT2G25780, AT3G06610, AT1G69450, TS1, AT4G38052, AT3G42590, AT4G03376, AT3G01820, UBP16,
FAR5, AT4G19410, RABA2b, IRX12, AT3G10890, SCL30A, AT2G39430, AT5G15510, UGE2, AT3G46990, SWEET14, AT3G12930, AT5G23700, AT2G10232, RTFL17, GL3, AT2G14520, AT2G14640, AT2G03320, AT2G16380, AT3G62000, AT3G26610, SDR1, NDR1, AT5G25100,
AT1G80450, AT5G41170, AT5G35796, AT2G03810, AT3G21620, XTH31, AT5G03500, AT4G21880, KPHMT1, AT4G06644, AT2G42910, DSEL, UKL2, AT2G35820, AT3G05905, CYCD3;1, AT5G46530, AT3G53730, AT1G32030, AT2G25970, AT5G26620, AT5G35170, AT4G24590, J11, NRT1.7,
AT3G45500, AT5G36903, AT4G30490, GPP1, AT2G19310, AT5G39200, AT2G16225, AT2G28940, AT1G42590, AT5G15070, AT5G28487, AT4G23820, AT1G17540, PAB7, AT3G31460, CYP76C3, AT5G10110, ABA4, AT4G18255, ACBP6, XTH1, PMAT2, AT1G05370, AT5G39920, AT5G16210,
AT3G19323, EDA24, AT4G35660, AT1G49960, WDR5a, bZIP7, AT4G08867, EDS5, AT5G25960, AT5G09755, AT2G32240, ANAC026, HA9, AT5G57040, AT4G00160, AT1G36150, NRPA1, AT1G24388, AtLEA4-1, TASIR-ARF, AT3G58890, AT5G09490, LBD16, AT5G42825, AT1G75090,
AT4G00905, AT3G17090, AT2G18969, GLUR2, AFR, GID1A, AT2G46930, AT4G02540, AT2G07580, AT5G59020, AT2G20465, AT4G14661, AT5G40620, AT3G44005, MYB305, AT3G58230, AT2G29610, AT3G61870, AT5G02230, AT1G65050, AT4G08510, TRM25, AT1G31983, RPP4, AT2G05830,
AT4G02950, AT5G37560, BFN1, AT1G75870, AT5G63300, AT5G52882, AT5G08505, CSLG3, BAM7, GLL22, AT5G49250, AT5G57400, AUG2, AT1G50220, AT5G02710, AT3G20350, ACHT5, SS2, EMB1873, AT4G31875, AT1G70944, HMGB5, AT5G05960, AT5G58540, AT1G30760,
AT2G01990, AT3G56930, GRP5, HB34, NADK1, AT2G22530, AT2G14090, SUV2, NAT8, AT5G32621, AT3G07660, ROPGAP3, AT1G07930, MAC3B, AT3G42310, LOX1, TUF, UGT75B2, CHL, AT5G05640, AtMYB103, MIR169a, AT3G14280, AT3G27470, AT4G09060,
P5CS1, GH9B12, AT5G32900, RMI1, AT3G60318, KCS10, PBL1, AT5G42190, NAC066, ACR5, MIR169b, AT1G67340, DAZ2, AT3G28440, AT3G44150, TH7, sks16, AT1G18720, DEG16, AT3G02100, MLO12, AT1G12180, FBH4, AT4G33890, AT3G11290,
AT3G26910, AT1G66480, ABIL1, AT3G07510, AT1G07615, MYB121, AT4G10730, GSTU21, EXL5, RAB1A, AT1G43280, AT5G27606, AT3G29340, PPD6, AT5G30480, LYK3, HAL3A, AT2G25640, PID, IAA8, AT3G26855, AT5G49525, AT3G07810, AT4G05380, AT3G29175,
ACI1, AT4G06742, AT5G50915, CMPG2, AT4G17140, CALS1, AT5G33253, AT3G26130, XRCC4, AT3G52527, AT3G06990, AT5G01300, AT3G56600, AT2G12390, AT5G14980, GALS3, AT1G35360, AT4G10530, FLA13, PDF1.5, AT2G39360, AT4G14900, AT4G05150, AT1G03020, AUD1,
AMP1, AT3G42792, AT2G31220, EXPA2, AT1G55604, SPL12, AT2G07240, AT4G12915, AT2G44600, AT3G24690, AT1G34740, AT3G55735, GAMMA-TIP, AT2G14990, AT1G28304, AT5G33395, AT5G55855, DEAR3, AT4G35030, AT3G23910, AT4G30460, AT2G19880, AT2G43150, AT2G10300, MEK1,
AT4G03920, AT2G23840, EXPA8, AT3G33205, AT3G19530, AT5G27889, AGP7, AT2G05220, MYB67, AT1G16515, MGP, FRS11, AT3G55672, AT3G03700, AT5G25625, DIR6, AT5G02170, ARR3, LCR38, AT4G10050, AT2G33000, AT2G46630, AT3G43730, AT4G13575, GH9C3,
WRKY42, AT4G21903, AT4G16146, bHLH39, AT2G28053, AT3G45480, AT4G23080, ACA10, AT1G70505, FHY1, AT4G08650, AFP3, AT3G49220, AT5G18160, AT1G72500, AT2G10611, AT2G10910, AT3G12910, AT1G02710, PUP4, AT1G51540, AT1G54790, ATR2, AT3G57830, EMB2296,
MLP31, AT1G24300, AT5G44940, LSH5, AT5G10190, AT5G07860, MAM1, PP2-B8, ORP4A, UKL5, RAP2.9, MP, PGRL1B, AT3G23960, AT4G32295, AHL20, AT5G30721, AT2G31440, AT3G11130, AT5G35610, MYB58, NF-YB8, NCED2, AT5G07710, NF-YB5,
LCR29, AT5G56400, AT3G29630, AT1G29320, AT2G04870, AT5G10946, NRPB3, AT1G54460, AT1G51120, AT4G07790, AT3G57030, AT2G16900, AT5G28464, AT3G47200, AT4G04310, AT1G80180, Hop1, RTFL8, AT4G29630, AT4G03030, CEL3, AT5G44390, AT4G22820, NAC032, DGK7,
AT5G63990, AT4G22285, AT1G17520, AT5G18610, AT2G44070, AT1G43666, TRX5, TPS03, AT4G13690, AT1G28007, AT2G32750, VSR1, AT2G12670, RAN4, TIP2, bZIP5, AT1G42525, AT3G27050, AT3G30391, ANK1, AT2G47550, AT2G07780, AT2G01610, AT1G34095, ZF3,
AT3G05950, AT1G51840, AT3G52260, AT2G45161, RTFL20, AT3G05858, AT3G13335, WRKY14, AT2G46493, MTO3, AFB3, MYB23, AT1G49090, IQD5, AT3G26440, AT3G02430, NAC057, AT3G23255, AT3G57320, AT5G64342, AT5G52530, EXPA10, AT3G44793, PARP1, SNL5,
EOL1, AGL90, AT1G36730, AT5G19250, AT1G70400, AT3G29265, AT3G30335, AT2G42300, LOX4, IDD5, APT1, CP1, AT3G24530, AT4G03200, ICK6, PIFI, AT2G22880, AT2G26730, CRC, XTH16, AT5G38300, AT5G63270, JAZ1, AT1G49260, AT4G23730,
MIR779, AT3G55700, GLT1, AT1G33055, EXPA14, AT1G66110, AT3G49300, AT3G11300, ARA-2, AT3G10460, AT1G07119, AT4G07324, RRP41L, AT1G02681, BETA-VPE, AT1G63205, TBL16, PERK2, MEE23, AT1G42980, ATRX, AT1G07710, AT4G06648, TT10, AT1G30690,
ACLB-2, AT4G14620, AT3G30200, AT2G14590, AIRP1, AT5G42591, NdhS, CNX1, AT1G60480, SYP51, CZF1, AT1G27890, AT5G66480, GLR2.9, PP2-A8, AT4G12090, AT5G49200, AT5G41614, AT5G28287, AT2G46230, AT1G33850, HB6, PSAH2, AT5G46200, PABN1,
AT1G67060, AT5G35116, PGL4, ATNTT2, AT5G33420, ABCC9, AT3G13240, PSF2, AT5G64250, AT1G42490, PAP29, AT2G20720, AT4G29310, HTH, AT2G23360, NADP-ME3, AT2G47480, AT3G45638, AT5G24480, CLC-A, AT2G11504, AT3G56470, ABCG8, AT4G08053, KLCR1,
AT4G06570, AT3G56870, AT5G12950, AT2G45820, HB18, AT4G38690, RIK, BZS1, AT2G04480, TUB1, CIPK13, AT4G34220, LHCB2.1, AT3G42140, AT1G21090, AT3G22730, PUB19, AT2G31940, PUM14, AT5G28180, AT5G05820, AT3G17998, AT2G36780, AT2G37800, AT2G10965,
AGL93, PID2, AT1G33170, TBL4, BRK1, AT1G26330, AT2G03505, GolS2, AT3G12830, AT4G17660, MIR156e, AT5G29562, AT1G53543, AT5G22794, SK18, LINC4, AT5G61835, AT5G33422, XTH2, AR192, AT4G14230, AT5G10800, ACA7, AT2G05765, AT3G29805,
TOPP8, AT5G53590, AT5G13340, AT1G20880, AT1G29680, AT3G03680, AT1G35320, AT3G42540, AT4G14280, AT2G30050, AT2G45910, AT5G16740, EMB25, SFR2, ABCB7, ARSK1, LUL3, AT1G51850, TUB9, ADR1, AT5G61340, RTFL21, PAP2, MIR159c, MYB96,
AT5G29602, AT4G04120, AT5G11340, AT4G13010, AT2G17723, SNL1, AT3G15070, TRM12, AT2G19410, OFP10, AT1G13500, AT5G28980, PSY1R, IQD26, AT1G69520, BME3, AT3G53950, AT1G04501, BLH4, AT5G52720, GPX6, EMB2771, AT4G35500, AT3G15605, AT5G41470,
AT5G54870, AT5G55270, AT4G02930, SIAR1, AT5G37550, LRL2, DIR1, DAYSLEEPER, AT4G39900, AT2G23910, AT3G30383, EDA39, AT2G11400, AT5G55055, AT4G35240, AT4G14350, AT5G06730, AT5G38320, AT4G33740, Tic20-IV, ABCB27, PPR596, ESP, AT2G07212, AT5G44860,
AT4G08485, AT3G27450, AT4G14149, MIRO1, GATL10, AT1G70870, AT5G53800, PKT3, AT1G08440, AT4G19620, AT5G44150, AT2G40130, ORC4, AtSec20, PRK4, AT3G11830, AT1G47860, AT5G29058, AT2G23720, LCR17, AT1G04390, AT1G11670, GL2, AVP1, AT1G14220,
AT1G78820, ESC, AT5G44585, GPS1, FTM1, AT1G67250, AT3G55670, AT2G17150, AT1G71870, MKP1, AGL6, AT2G35075, AT4G01380, AT1G68360, AT3G28420, EC1.2, MIR822, AT1G61667, AT4G08610, AT4G35070, AT5G57720, AT1G24250, AT3G55720, MIR168a, FAR1,
AT3G16710, AT3G51220, AT3G44610, AT3G30465, AT3G16020, AT3G44710, AT5G57391, AT3G15800, AT5G18550, AT1G63300, AT5G23100, AT1G27060, RKL1, AT2G12680, AT1G35290, GGPS2, AT3G30580, AT1G61790, MPK17, AT5G04460, AT3G54080, KCR1, AT1G78310, AT5G34431, SPA2,
AT1G77655, LOG4, AT1G68500, SCRL24, TLP18.3, AT5G33240, ICS2, AT5G44830, AT4G11180, YUC10, CW9, AT2G22805, AT2G02880, AT3G27095, AT1G51480, SK3, AT4G22630, AT5G19750, AT1G02813, ZFWD1, AT3G23530, TH1, AT4G03827, AT1G31100, AT3G18840,
CDKB1;2, AT4G17800, ADC2, AT1G49440, AT3G45210, AT3G42922, AT4G16240, AT2G26680, TAF4B, PCK1, AT1G27220, AT5G48660, AIRP2, AT3G50560, EDA35, CYP72A9, PDV1, CYP86A4, BGAL5, AT3G15534, AT1G17147, CRLK1, RIP4, AT1G70270, AT5G24320,
AT3G05980, AT1G73820, AT5G41810, CID12, CIPK25, AT1G50630, AT1G05320, AT4G23760, AT4G29260, CCoAOMT1, AT3G13310, AT1G30670, AT2G01900, AT2G10460, GAUT2, AT1G51900, AGL61, MYC2, AT5G22080, AT3G31915, FOLB1, AT1G66250, AT3G12900, AT3G06330, AT5G03120,
AT5G59350, AT5G48940, SEP3, RPL18, AT5G48360, WAVE5, BSU1, AR781, AT1G68080, AT2G43800, AMT2, UMAMIT29, KUP10, AT3G24465, LSH4, AT4G22110, ARF12, AT2G29180, AT1G15620, G-TMT, AT3G08960, AT5G08420, RSL1, AT1G53050, SETH3,
AT4G18650, AT1G19530, BBX27, AT2G15600, AT1G23560, AT4G05060, AT1G36440, MSS3, AT5G54569, AT3G29760, AT1G20430, AT1G64370, AT1G08950, AT2G16895, CYP79B2, AT5G24050, AT5G22160, AT2G14840, AT4G11350, AT5G59360, CYP715A1, AT1G50880, AT4G03823, NTL8, CSLC6,
AT2G27080, AT5G62900, AT2G10510, GLN1.3, PNG1, AT1G51055, GDU2, AT4G10895, AT2G25150, CYP724A1, AT4G13360, RTV1, AT1G65483, BGLU18, NP1, AT3G29618, AT2G12557, PNT1, AT4G04940, GATA19, AT2G04150, UGT71C3, AT1G28280, VGDH1, NUDT10,
GSTU12, AT1G75420, AT2G04680, bZIP48, AT2G22482, ZPR4, AT3G30160, AT1G78140, HAT14, TUBG1, AT5G44255, AT3G25099, BBX29, SWEET2, AT1G66245, AT2G35910, AT2G37160, AT2G14600, NUB, CIB1, MAPKKK19, AT1G32045, AGP3, 4CL1, NAC082,
MEE18, SCPL11, AT4G34800, LCR47, AT5G45475, AT1G33709, AT4G16560, LCR44, WRKY3, TOM5, AT2G13410, AT3G43410, EMB2766, AT5G35910, AT5G37650, AT3G60580, AT5G28776, AT2G03500, TPS10, AT1G36310, AT5G61400, AT2G45695, AT5G47130, AT5G09975, AT1G08760,
GH9B17, ILR1, AT3G20640, GTL1, AT2G27395, AT2G44770, AT3G30778, AT1G12672, STI, AT3G23650, AT3G07340, AT1G04171, FAR8, AT2G21465, AT5G24580, AT5G66710, CYP71B7, HXK2, AT5G54970, AT1G04280, AT5G35540, OFP11, AT2G23530, AT2G42370, AT1G51175,
ASG1, AT3G26134, UGD1, AT5G18630, AT2G05640, EDE1, AKR4C10, AT5G03510, AT5G18260, AT5G40348, AT1G22900, AT1G15060, RABG3E, AT3G27340, AT2G42040, ERF9, Cand3, AT3G18950, GPAT1, AT3G17200, AT4G08336, AT5G16360, AT4G28240, AT5G39640, RR13,
AT3G46186, AT1G54240, AT5G28673, AT3G46430, FMO GS-OX1, AT4G28830, MAKR2, AT3G04540, AT4G05505, AT2G15020, AT3G06780, CSLC12, CIA2, ACA9, AT1G12630, AFP1, MAF4, AT3G29800, AT1G34160, AT4G00880, AT3G12915, AT3G10030, AT1G18170, D6PK, AT1G34230,
IPT1, AT5G44562, AT3G28790, CTR1, ENODL5, BGAL12, AT3G50301, NUDX25, AT3G15300, FDM2, AT1G30935, AT2G18890, AT5G47420, AT3G61960, AT5G42680, AT5G22170, AT5G49700, PEX22, NRP1, AT5G12050, AT4G01130, EHD2, AT3G52510, ATPP2-B3, AT1G72390,
AT3G27510, AT5G36300, TPK4, AT2G28507, AT2G15120, AT5G21060, OBP2, AGC1.5, AT4G17860, APC10, AT3G30310, CYP71B8, AT1G19330, AT3G32295, ACR4, AT3G26380, AT5G65676, JAZ6, KLCR2, HDG3, PYL3, SHA1, AT3G61610, AT2G43620, GLN1;5,
EDA36, AT1G73380, AT2G10930, AT3G45443, AT1G52190, AT5G42660, CYP81D3, AT1G23037, SCRL10, AT1G72700, AT4G37240, UGD2, ATX1, AT5G27505, AT5G28000, PUM12, AT3G30743, NAC019, AT2G03790, AT3G13980, DXPS1, AT1G11780, AT5G05130, AT2G42140, AT1G63080,
AT5G27705, AT3G59110, AT1G19710, AT2G30925, PME7, AT3G15650, AT3G30712, AT1G73950, PSEUDOSRKA, AT1G67270, AT3G45245, SCRL8, AT5G57910, AT1G43330, AT5G15990, AT4G05553, NET1B, AT5G36990, SAH7, APE2, SMO1-1, ROF1, AT2G02795, AT1G14549, MYB112,
AFH1, AT5G03230, AT5G56220, AT2G06110, ARA12, AT4G12100, AT5G57510, UND, CLV3, AT2G14378, AT1G56030, AT5G62930, AT2G44230, ARL, AT4G26480, AGL97, SRC2, AT3G53190, AT1G01180, AT3G62735, AT4G08090, AT2G45390, BGLU31, AT5G05750, MYC4,
CYP71A12, AT4G00750, AT4G08868, AT5G28065, AT4G07339, AT2G05150, AT1G22120, INP1, ABCC2, AT1G31130, AT4G36550, AT2G35450, AT1G05020, TPS14, AT1G73860, arpc2b, RS31, AT2G32560, LOG1, AT4G22720, NAC011, CYP98A3, GBSS1, AT5G27860, AT5G22090,
CYP96A5, AT5G35605, AT4G04760, AT5G16567, UVH3, AT2G07550, AT5G49260, PGL34, AT1G28260, VPS60.2, AT1G74800, SCRL26, AT2G21185, PCC1, AT1G35760, AT5G45510, AGL21, PMD2, AT3G01270, AT2G29040, AT5G25430, MYB19, AT4G15053, AT5G57181, AT5G57625,
AT1G11920, MSRB4, MYB48, VIIIA, GolS6, AT2G44760, CYCP4;3, AT1G69170, AT2G04047, AT2G14605, AT4G04495, AT3G51750, AT4G34690, AT2G01870, ING1, FQR1, AT3G29636, AT3G50020, MIS12, AT3G28650, AT2G40240, ALMT1, AT4G27250, AT2G06490, AT1G28570,
AT3G43900, EARLI1, B ALPHA, AT1G67820, UMAMIT28, KAPP, AT5G37980, ATCS, AT5G57610, AT1G35710, AT3G60730, RHB1A, TBL2, TET13, AT5G37420, MIR164b, AT4G29905, AT1G04000, AT1G53010, PHYLLO, AT3G22345, AT3G30749, AT1G70680, AT2G43110, AT5G31962,
PBF1, 4CL3, AT3G46310, AT4G25670, PIP1C, AT2G22160, ASML2, CRF11, AT5G11000, AT2G19970, AT3G29110, TBL39, AT3G43320, AT1G73620, AT1G63600, YAK1, AT1G56220, AT4G01355, EDS1, AT5G23920, AT1G56270, AT5G36090, AT5G10890, AT2G44300, AT3G57990,
AT1G21510, OPS, AT5G41300, SHM1, NTT, BRL3, AT5G28070, MAP3KA, AG, AT3G01142, AT3G44820, HB-12, CPK25, AT4G08695, SCPL12, CLPP4, MYB72, AT4G13550, PGAZAT, RPK1, AT2G34050, AT3G13686, LIG6, AT5G47060, AT3G29690,
NIR1, AT1G52110, RGP2, AT1G06630, AT1G29600, VHP2;2, AT5G45530, AT4G08136, AT3G43586, TDT, NCED6, AT1G29240, CHAL, AT3G17190, AT3G58250, PP2-A3, AT1G53560, AT1G76820, AT3G55580, PDCB4, MLP329, CES, MSRB3, CLE41, AT3G27590,
MPK19, SYTD, ABCC1, AT2G20320, AT1G62421, AT1G69140, AFH14, MIR829, AT5G42232, AT3G30396, AT4G29620, AT1G50650, FRA1, NRAMP6, AT1G50210, GRF6, AT4G29920, AT4G12530, ARF9, MIR390a, AT1G73885, AT1G43724, AT3G43141, AT1G70900, AT1G21050,
AT1G31040, AT3G60560, AT1G57777, AT3G25790, KCO6, AT4G27597, AT4G29100, ALDH12A1, AT5G04170, BRXL4, AT1G36510, emb1796, AT4G08520, AT2G04740, AT5G43420, AT3G19540, MYB15, PPT1, AT3G31960, AT3G10595, PP2A, AT4G04255, AT5G53110, AT5G19580, AT3G21805,
AT1G36570, BOR1, AT4G01460, AT1G36200, AT5G10970, AT4G19006, VEL1, AT2G24580, AT2G23900, AT2G24330, AT1G22490, AT3G13340, AT1G69710, OFP2, SPH1, AT1G10690, RTFL18, AT5G40595, AT3G30216, AT5G15120, CCS, AT1G36360, BAP1, GolS10, PTAC16,
AT4G17718, AT1G64140, AT1G77940, AT3G43890, NF-YB10, WRKY7, AT1G07040, AT4G08945, AT5G06970, BARS1, AT1G17340, ARF1, LOX2, HVA22J, AIL6, PGA4, AT5G20970, AT2G29970, AT4G03876, ADS2, AT4G08860, AT1G05240, UPL2, PIP2E, AT4G38950,
AT3G55420, AT5G03668, ABI3, AT5G52050, AT5G01230, AT5G04310, AT2G37130, AT4G08949, AT1G32360, MK, AT1G58265, AT5G03400, NCED3, AT1G61105, AT1G02030, AT1G75590, AT3G59130, AT4G03695, AT1G44180, LIP1, AT1G45332, AT5G38270, AT3G07840, AT1G47380, GH3.9,
AGP1, MLP-300B, CNGC17, BETA-OHASE 1, AT1G20800, AKR4C11, LBO1, AT2G19390, AT3G30700, AT2G23950, AT3G25950, AT2G38090, AT4G16490, ORP2A, AT1G24068, AT3G51200, AT1G65342, PUP6, AT4G12220, AT5G10420, AT3G10900, AT1G02290, AT5G09445, AT3G27290, AT2G46360,
AT5G01712, AT5G20310, MIR824, LRP1, AT1G23724, PLDGAMMA3, XTH18, AT1G58025, AT2G04045, AT4G39795, AT1G19086, GPAT6, NRP2, AT4G40050, AT4G08028, AT3G19890, BAG2, ATG8E, AGL12, AT1G48750, AT2G44210, VAMP727, AT3G30330, RGE1, WPP1,
CAD6, AT3G48860, AT5G22050, AT3G62350, AT1G76870, LEW3, AT3G30780, AT1G12380, AT2G37540, AT4G33230, AT3G02315, AT1G29120, MYB21, AT5G27500, MAP1D, AT5G50801, AT1G07680, AT1G27461, GLR2, AT4G07940, AT1G63105, ZEU1, AT5G37145, CAT2, EXPA6,
IDD14, AT5G28660, AT2G10921, SCRL15, AT5G61280, AT1G67280, AT1G54720, AT4G22580, AT1G14910, AT4G18930, AT1G62320, TRM17, AT1G20740, EIL3, AT1G61760, AT3G14060, AT4G06740, AT1G73580, AT2G27950, AT3G61825, AT3G10250, AT1G52670, AT1G73810, HAOX1, AT5G53420,
AT3G20850, AT4G37690, OCT5, AT1G26950, AT4G11290, AT1G09935, TAF5, TT16, AT3G33166, AT5G54930, AT4G35400, AT1G02810, AT2G05500, PRR2, RALFL10, AT1G65875, SFH12, AT4G39195, AT5G28675, AT4G18820, AT3G43550, AT5G51845, AT5G29591, AT5G03700, AT4G26055,
AT5G06800, AT1G54575, AT1G77460, AT1G21400, AT4G33610, AT1G52860, AT2G04770, AT2G17600, AT4G16855, AT5G27230, CIPK9, KT2/3, AT5G64110, AT3G10815, AT3G50620, GLR2.3, AT1G63040, AT4G01650, AT2G23970, SDH1-1, AT3G54580, NANA, AT3G59170, CYP81F4, RALFL12,
CPN60A, MED32, AT4G12432, AT5G05320, AT1G27120, MLO1, AT4G10280, AT1G47813, AT1G75760, AT2G40110, CSLD4, AT1G78250, AT2G11510, ELP1, AT1G76892, EMB2756, NHX1, AT4G18260, ABCB5, NST1, emb1579, AT5G10770, CYP59, AT3G01350, CYP81D11,
AT4G30090, GPAT2, AT3G32250, AT2G33200, PUB9, AT2G03230, AT5G18130, AT4G16807, APR1, AT1G14240, SADHU5-1, AT3G55960, SUT2, AT2G48030, AT1G42960, AT3G01410, AT1G78060, AT1G30350, GATA4, AT2G04395, EMB2820, SNF7.2, AT3G16780, AREB3, PP2-B11,
AT3G42180, AT2G47670, MEE16, HUB2, AT1G19540, AT3G28640, AT5G59530, SEC1B, AO1, ATG8H, AT4G04175, FD, AT1G23149, CYCD2;1, AT1G02391, AT4G11320, AT3G33009, AT4G01780, AT1G14450, UBQ6, AT3G62220, AT3G01240, GSTU20, AT3G23450, AT1G36210,
AT3G16180, AT5G48730, BON3, AT2G11775, LBD40, AT5G49100, IDD7, UTR6, AT5G50830, AT1G78450, AT3G33148, WRI4, HB27, AT1G09195, CYP96A15, AT3G22030, AT5G28892, AT1G63640, AT2G29660, AT2G03410, AT1G48280, CYP82G1, AT1G35340, AT2G13700, AT1G31220,
AT1G76830, COL4, OPT8, AT5G67640, AT4G36010, SUVH6, sks14, NF-YA8, AT2G14550, KEA4, AT1G53290, AT5G37140, AT2G27320, DOG1, cwINV4, AT4G23915, AT1G74990, AT3G52530, AT3G29060, MLO9, LSH10, AT1G68872, AT5G56990, AT1G35560, BTS,
SHN1, AT5G59480, PUP17, AGL71, SBP1, AT1G80720, FIB4, AT5G11010, EMB1895, NRT2:1, WRKY39, AGL33, MAPKKK5, LUG, AT3G57200, TCP14, TOC64-III, AT1G13390, AT2G27410, AT4G25180, IBR5, AT5G26150, AT1G76620, AT5G12850, AT2G40995,
AT4G05585, MIR172a, TOZ, AT1G55690, AT5G57150, CYP716A2, AT1G34300, AT1G72410, AT5G54720, NIA2, AT5G06280, AT3G23420, WOX4, AT1G41840, AT3G26147, AT5G63940, AT5G60670, IPT9, AT5G25490, AT3G42680, AGL95, BGAL15, AT2G15770, AGL72, AT4G15975,
AT1G10770, CBL8, AT5G10050, AT4G07786, AT3G29798, CYCA3;4, AT5G30584, CYP79F1, FLP, AT5G15680, AT1G79970, AT2G42650, WRKY8, IQD31, AT4G13190, AT3G21460, AT4G18420, AT1G48180, AT2G02205, AT2G34320, AT3G21710, PMAT1, AT1G41740, CRF5, LNG2,
AT2G45610, AT5G67050, AT4G09620, AT5G14940, PKT4, AT1G14518, AT3G43425, AT2G15017, AT3G04485, AT1G48195, MYB32, AT2G26520, OEP7, SQE2, UMAMIT44, MIR395c, CLE11, AT1G31460, AT4G27657, AT4G36640, TGA9, AAE7, PDE331, AT2G33780, AT2G30115,
AT4G05475, AT3G14120, AT1G32160, AT5G23027, AT1G14580, AT3G58690, AT2G07486, AT5G63350, HB24, AT4G35710, AT1G63295, CESA1, AT5G04500, AT3G57680, AT1G43310, SERAT2;1, AT3G18700, NAC069, AT1G35840, AT1G09500, AT3G11690, AT5G56370, VHA-A2, AT4G36000, AT4G30230,
MYB29, AT1G02770, AT2G18980, AT3G28140, VIP5, AT4G25410, GLR2.5, bZIP75, AT4G14615, CRF1, AT4G19420, AT2G47720, BAG3, MYB89, AT2G10602, AT1G62301, CK1, ARPC3, AT5G10290, AT5G25030, AT4G17670, AT1G30820, IRX9-L, AGL17, AT1G28815,
PDIL1-2, AT1G36390, AUG3, AT1G72220, AT2G26600, AT2G01310, bHLH38, AT1G70250, AT1G45010, AT3G27410, AT3G45850, AT5G43695, AT2G05540, AT3G61680, AT5G57035, AT5G44080, AT2G39130, HMA2, AT2G33360, LCR, AT1G80910, AT3G45775, IQD29, AT3G30147, AT3G43144
